# ribose phosphate biosynthetic process

Organism: Homo sapiens
Source: miEAA, miRPathDB GO Biological process mature

microRNAs (10):
- hsa-miR-615-3p
- hsa-miR-7114-5p
- hsa-miR-10a-5p
- hsa-let-7b-5p
- hsa-miR-324-3p
- hsa-miR-324-5p
- hsa-miR-4714-5p
- hsa-miR-744-5p
- hsa-miR-1301-3p
- hsa-miR-3177-3p
